Organism: Dictyostelium discoideum
Source: Gene Ontology annotations
Aspect: biological process
Evidence codes: IBA biological aspect of ancestor; IEA electronic annotation

Genes annotated directly (1):
- pykA (pyridoxal kinase): involved in, IEA; IBA

GO term: pyridoxal 5'-phosphate salvage
Any process that generates pyridoxal 5'-phosphate, the active form of vitamin B6, from derivatives of it without de novo synthesis.
Identifier: GO:0009443
Synonyms: pyridoxal 5' phosphate salvage
Parent terms: is a pyridoxal 5'-phosphate biosynthetic process; is a metabolic compound salvage
